right atrial isomerism
Rattus norvegicus, Rat Genome Database disease ontology annotations

A visceral heterotaxy that is characterized by complete atrioventricular septal defect with a common atrium and univentricular AV connection, total anomalous pulmonary drainage, and transposition or malposition of the great arteries and that has material basis in homozygous mutation in the GDF1 gene on chromosome 19p12.

Identifier: DOID:0060856
Synonyms: Ivemark syndrome; right atrial isomerisms; right atrial isomerism with asplenia
Parent terms: is a visceral heterotaxy; is a autosomal recessive disease
Evidence codes: ISO sequence orthology; ISS sequence or structural similarity

Genes annotated directly (4):
- Acvr2b (activin A receptor type 2B): ISS from MouseDO
- Dnah11 (dynein, axonemal, heavy chain 11): ISO from ClinVar PMID:24033266
- Cfc1 (cryptic, EGF-CFC family member 1): ISS from MouseDO
- Gdf1 (growth differentiation factor 1): ISO from OMIM
